SHMT2 (Homo sapiens): relations recorded in MSigDB transcription factor motif sets

SHMT2 has its expression controlled by HLF; MYC; NRF1.